GO term: collagen binding involved in cell-matrix adhesion
Species: Gallus gallus
Database: Gene Ontology annotations
Description: Any collagen binding that occurs as part of cell-matrix adhesion.
Identifier: GO:0098639
Parent terms: is a collagen binding; is a cell-matrix adhesion mediator activity
Aspect: molecular function
Evidence codes: IBA biological aspect of ancestor; IEA electronic annotation

Genes annotated directly (4):
- ITGB1 (integrin subunit beta 1): enables, IBA; IEA
- ITGA11 (integrin subunit alpha 11): enables, IEA
- ITGA2 (integrin subunit alpha 2): enables, IEA
- ITGA1 (integrin subunit alpha 1): enables, IEA
